Gene list: DG(20:5n3/0:0/22:5n3)
Species: Homo sapiens
Database: Harmonizome dataset HMDB Metabolites of Enzymes
Link: http://www.hmdb.ca/metabolites/HMDB56382
Set type: metabolite
Association: protein-metabolite associations by manual literature curation
Measurement: association by literature curation

Genes (108):
- AGK (acylglycerol kinase)
- AKAP13 (A-kinase anchoring protein 13)
- ARAF (A-Raf proto-oncogene, serine/threonine kinase)
- ARHGAP29 (Rho GTPase activating protein 29)
- ARHGAP45 (Rho GTPase activating protein 45)
- ARHGEF2 (Rho/Rac guanine nucleotide exchange factor 2)
- ARHGEF28 (Rho guanine nucleotide exchange factor 28)
- AWAT1 (acyl-CoA wax alcohol acyltransferase 1)
- AWAT2 (acyl-CoA wax alcohol acyltransferase 2)
- BRAF (B-Raf proto-oncogene, serine/threonine kinase)
- CDC42BPA (CDC42 binding protein kinase alpha)
- CDC42BPB (CDC42 binding protein kinase beta)
- CDC42BPG (CDC42 binding protein kinase gamma)
- CDIPT (CDP-diacylglycerol--inositol 3-phosphatidyltransferase)
- CDS1 (CDP-diacylglycerol synthase 1)
- CDS2 (CDP-diacylglycerol synthase 2)
- CEL (carboxyl ester lipase)
- CHPT1 (choline phosphotransferase 1)
- CIT (citron rho-interacting serine/threonine kinase)
- DAGLA (diacylglycerol lipase alpha)
- DAGLB (diacylglycerol lipase beta)
- DEF8 (differentially expressed in FDCP 8 homolog)
- DGAT1 (diacylglycerol O-acyltransferase 1)
- DGAT2 (diacylglycerol O-acyltransferase 2)
- DGAT2L6 (diacylglycerol O-acyltransferase 2 like 6)
- DGKA (diacylglycerol kinase alpha)
- DGKB (diacylglycerol kinase beta)
- DGKD (diacylglycerol kinase delta)
- DGKE (diacylglycerol kinase epsilon)
- DGKG (diacylglycerol kinase gamma)
- DGKH (diacylglycerol kinase eta)
- DGKI (diacylglycerol kinase iota)
- DGKK (diacylglycerol kinase kappa)
- DGKQ (diacylglycerol kinase theta)
- GAL3ST1 (galactose-3-O-sulfotransferase 1)
- GMIP (GEM interacting protein)
- KSR1 (kinase suppressor of ras 1)
- KSR2 (kinase suppressor of ras 2)
- LIPC (lipase C, hepatic type)
- LIPE (lipase E, hormone sensitive type)
- LIPF (lipase F, gastric type)
- LIPG (lipase G, endothelial type)
- LPL (lipoprotein lipase)
- MOGAT1 (monoacylglycerol O-acyltransferase 1)
- MOGAT2 (monoacylglycerol O-acyltransferase 2)
- MOGAT3 (monoacylglycerol O-acyltransferase 3)
- MYO9B (myosin IXB)
- PCYT1A (phosphate cytidylyltransferase 1A, choline)
- PGS1 (phosphatidylglycerophosphate synthase 1)
- PITPNM1 (phosphatidylinositol transfer protein membrane associated 1)
- PLCB1 (phospholipase C beta 1)
- PLCB2 (phospholipase C beta 2)
- PLCB3 (phospholipase C beta 3)
- PLCB4 (phospholipase C beta 4)
- PLCD1 (phospholipase C delta 1)
- PLCD3 (phospholipase C delta 3)
- PLCD4 (phospholipase C delta 4)
- PLCE1 (phospholipase C epsilon 1)
- PLCG1 (phospholipase C gamma 1)
- PLCG2 (phospholipase C gamma 2)
- PLCH1 (phospholipase C eta 1)
- PLCH2 (phospholipase C eta 2)
- PLCZ1 (phospholipase C zeta 1)
- PLEKHM1 (pleckstrin homology and RUN domain containing M1)
- PLEKHM3 (pleckstrin homology domain containing M3)
- PLPP1 (phospholipid phosphatase 1)
- PLPP2 (phospholipid phosphatase 2)
- PLPP3 (phospholipid phosphatase 3)
- PNLIP (pancreatic lipase)
- PNLIPRP1 (pancreatic lipase related protein 1)
- PNLIPRP2 (pancreatic lipase related protein 2 (gene/pseudogene))
- PNLIPRP3 (pancreatic lipase related protein 3)
- PNPLA2 (patatin like domain 2, triacylglycerol lipase)
- PNPLA3 (patatin like domain 3, 1-acylglycerol-3-phosphate O-acyltransferase)
- PNPLA4 (patatin like domain 4, phospholipase and triacylglycerol lipase)
- PRKCA (protein kinase C alpha)
- PRKCB (protein kinase C beta)
- PRKCD (protein kinase C delta)
- PRKCE (protein kinase C epsilon)
- PRKCG (protein kinase C gamma)
- PRKCH (protein kinase C eta)
- PRKCI (protein kinase C iota)
- PRKCQ (protein kinase C theta)
- PRKCZ (protein kinase C zeta)
- PRKD1 (protein kinase D1)
- PRKD2 (protein kinase D2)
- PRKD3 (protein kinase D3)
- RAF1 (Raf-1 proto-oncogene, serine/threonine kinase)
- RAPGEF2 (Rap guanine nucleotide exchange factor 2)
- RASGRP1 (RAS guanyl releasing protein 1)
- RASGRP2 (RAS guanyl releasing protein 2)
- RASGRP4 (RAS guanyl releasing protein 4)
- RASSF1 (Ras association domain family member 1)
- ROCK1 (Rho associated coiled-coil containing protein kinase 1)
- ROCK2 (Rho associated coiled-coil containing protein kinase 2)
- SGMS1 (sphingomyelin synthase 1)
- SGMS2 (sphingomyelin synthase 2)
- SLC27A1 (solute carrier family 27 member 1)
- STAC3 (SH3 and cysteine rich domain 3)
- TNS2 (tensin 2)
- TRPC3 (transient receptor potential cation channel subfamily C member 3)
- TRPC6 (transient receptor potential cation channel subfamily C member 6)
- TRPC7 (transient receptor potential cation channel subfamily C member 7)
- UNC13A (unc-13 homolog A)
- UNC13B (unc-13 homolog B)
- UNC13C (unc-13 homolog C)
- VAV2 (vav guanine nucleotide exchange factor 2)
- VAV3 (vav guanine nucleotide exchange factor 3)
